ZNF131 (zinc finger and BTB domain containing 35)
Homo sapiens, ChEA3 tissue library, fibroblast

Content: genes co-expressed with the factor in samples of this tissue

Co-expressed genes (300):
RP11-224O19.4, SEPTIN14P21, RP4-654C18.1, RP11-243J16.8, EEF1B2P8, PRDM15, RP11-697N18.3, RP11-1396O13.2, RPL35P6, RP11-608O8.2, ZNF577, HNRNPA1P5, GPATCH2L, CAB39P1, IGSF6, RP11-271K11.6, PRKY, ENPP7P3, ADGRD2, TMEM145, HINFP, ZNF714, RPS6KA5, FAM227A, IL12RB1,
CTC-281F24.3, NMNAT1, RASGRP3, PRRG4, ELMOD3, NIBAN3, IKZF3, DTWD1, EXOSC9, ZNF83, ABHD1, C2orf81, ZNF556, RUMY3, ZGRF1, CHAF1B, HAMP, RP13-1056D16.2, RPS2P44, RP11-44D5.1, C5AR2, TMEM116, RP11-570L14.1, TUBB8P2, SPN,
PADI4, ZNF383, TLNRD1, ALDH1L1, ZNF292, ZNF713, GUSBP3, SYTL1, FAM221A, GREB1, IGHVII-30-43, SLC35E1, AKIRIN1P1, PUS10, ZNF674, STAG3L5P, MTCYBP14, PSPN, IKZF2, SH2D3A, ZNF519, EID3, LRCH3, SPIB, ZNF169,
OPRD1, CEP135, UVSSA, SLFN12L, NOS2P3, ZNF445, ZNF587, CA5A, CACNG8, HERC4, MRPS17P1, VAV1, CENPE, ZC3H12D, ZNF562, C5AR1, AARD, ACOXL, ABC7-42404400C24.1, POLQ, AFG2A, CASQ1, ALG10B, GEMIN6, RP11-339B9.1,
BNIP3P28, TMC7, TMEM266, MTO1, CCL28, CEACAM22P, MAP4K1, MMS22L, CLEC7A, ASRGL1, MEFV, BDH1, LAIR1, RP11-809N15.3, NPHP1, RHBDL2, RP13-198D9.4, RP11-307A17.2, SLC19A3, KIF14, MSANTD1, CSNK1G1, CCDC30, LRMDA, DNAAF1,
ASB18, NOSTRIN, PLEKHM1P1, KIR3DX1, C12orf76, PLEKHD1, ATCAY, RP11-632K20.8, ZNF506, GPR137C, EHMT1, AC004824.1, AC004824.2, TCF23, PCDH11X, SLC22A15, ZNF431, ATP1A4, GTF2H2, ZNF331, LPO, CATSPERG, LRRD1, RP11-454F8.2, ZNF844,
RP11-569A2.2, ZNF726, RNFT2, ZSCAN5A, EFCAB5, GYG2P1, SRL, STMND1, SERPINA10, ZNF850, ARHGEF39, CCDC57, NOL9, MAST1, SLC60A2, MCF2L2, RP11-270M14.1, AC010733.5, EPB41L4A, CCDC24, RP11-709A23.2, NOTCH4, NCMAP, RP11-231P20.6, MTCO3P38,
CEP128, INTU, XIAP, MPV17L, TSLIG3C, KIF23, CCDC122, ZNF843, SLC35E3, MKRN3, ZNF8, SMIM5, RP11-58E21.1, EFCAB12, DEPDC4, ZNF90P3, LHFPL5, ZNF716, DNAJB7, DTWD2, ZFP14, SCIMP, ATP6V0A2, RBM25, RP11-551L14.4,
LRIG2, BRDT, C17orf75, KANK3, DHODH, KIF6, SLC28A2, SYAP1, MYLK3, ZNF486, PLEKHH2, AC110926.4, SMYD4, ZNF829, CLNK, AC016712.1, GMFG, GGT6, KLRD1, SRARP, BCL2L15, ZNF788P, ZNF500, NEIL1, RHBG,
PLPP2, RASL10B, ZCCHC8, AC105339.1, NYAP2, AL354828.1, CIMIP5, KCNG4, CARD14, CNKSR3, KCNB1, VTI1A, BSND, SH2D6, TAF8, AL645728.1, AC005086.2, ZNG1C, PCDHGB8P, PLIN5, KLB, CCDC200, OLA1P2, SRRM1, FAM74A4,
ITCH, FBXL18, CATSPER2, DDX10, HERC2P9, RCSD1, BPIFB1, NLRP8, OTUD6A, ZNF665, SLC24A4, ANKRD44, OR10V3P, PCDHA9, MAGEA10, MDM4, HLA-L, TRPM6, ZNF382, ZNF684, TUBD1, AC073052.1, DAND5, CTD-2521M24.4, AC090154.1,
PTCHD1, SACK1F, ZBTB3, SEC14L4, GHR, SPC24, VPS8, VENTX, ZNF785, HDIP1, ZNF835, ACOT11, WDR62, CCDC144BP, ST18, CDC20B, SLC16A10, AC131263.1, SLC25A45, WDR97, SLX4IP, CCDC150, PCDHGA8, TXK, FCRL2
